Organism: Homo sapiens
Source: miEAA, NPInter mature

microRNAs (16):
- hsa-miR-378c
- hsa-miR-378h
- hsa-miR-378a-5p
- hsa-miR-378d
- hsa-miR-708-3p
- hsa-miR-422a
- hsa-miR-370-3p
- hsa-miR-3139
- hsa-miR-296-3p
- hsa-miR-28-3p
- hsa-miR-3184-3p
- hsa-miR-136-3p
- hsa-miR-1298-5p
- hsa-miR-1224-3p
- hsa-miR-423-5p
- hsa-miR-378e

microRNA set: 42251
